SACM1L (Homo sapiens): relations recorded in curated interaction databases

SACM1L interacts with ACKR2 (IntAct/BioGRID) [PMID 32296183]; AGRN (BioGRID) [PMID 29872149]; ALDH3A2 (BioGRID) [PMID 35271311]; AQP6 (IntAct/BioGRID) [PMID 32296183]; ARCN1 (IntAct) [PMID 14527956]; ARL13B (IntAct/BioGRID) [PMID 32296183]; BCAP31 (BioGRID) [PMID 35271311]; BIRC3 (BioGRID) [PMID 30948266]; BRD8 (BioGRID) [PMID 35271311]; BSG (BioGRID) [PMID 34709727]; CA9 (BioGRID) [PMID 28692057]; CACNG4 (BioGRID) [PMID 33961781]; CCDC107 (BioGRID) [PMID 33961781]; CCDC47 (BioGRID) [PMID 35271311]; CCR6 (BioGRID) [PMID 33961781]; CD226 (BioGRID) [PMID 33961781]; CD70 (BioGRID) [PMID 33961781]; CD79A (IntAct/BioGRID) [PMID 32296183]; CFTR (IntAct/BioGRID) [PMID 26618866, 36012204]; CISD2 (BioGRID) [PMID 35271311]; CLEC16A (BioGRID) [PMID 36538041]; CMKLR1 (BioGRID) [PMID 33961781]; COPA (BIND/IntAct/BioGRID/HPRD) [PMID 14527956, 35271311]; COPB1 (IntAct/BioGRID) [PMID 14527956]; COPB2 (BIND/BioGRID/HPRD) [PMID 14527956, 35271311].
SACM1L interacts with COPE (IntAct/BioGRID) [PMID 14527956, 27684187, 33961781, 35271311]; COPG1 (BIND/IntAct/BioGRID/HPRD) [PMID 14527956, 33961781]; COPS5 (BioGRID) [PMID 31950832]; COPZ1 (BioGRID) [PMID 33961781]; COX4I2 (BioGRID) [PMID 33961781]; CREB3 (IntAct/BioGRID) [PMID 21516116]; CREB3L1 (IntAct/BioGRID) [PMID 32296183]; CSPG5 (BioGRID) [PMID 33961781]; CUL3 (BioGRID) [PMID 35563538]; CUX1 (BioGRID) [PMID 35271311]; CYB5R3 (BioGRID) [PMID 35271311]; DDRGK1 (BioGRID) [PMID 32807901]; DHRS7 (IntAct/BioGRID) [PMID 32296183]; EBP (IntAct/BioGRID) [PMID 32296183]; EP300 (BioGRID) [PMID 33742100]; EVA1B (BioGRID) [PMID 33961781]; EVA1C (IntAct/BioGRID) [PMID 26186194, 28514442, 33961781]; FAM20C (BioGRID) [PMID 32149426]; FFAR1 (BioGRID) [PMID 33961781]; FFAR2 (IntAct/BioGRID) [PMID 32296183]; FMO3 (IntAct/BioGRID) [PMID 32296183]; FOXB1 (IntAct/BioGRID) [PMID 25609649]; GPR151 (IntAct/BioGRID) [PMID 32296183]; GPR152 (IntAct/BioGRID) [PMID 32296183]; GPR182 (BioGRID) [PMID 33961781].
SACM1L interacts with GPR35 (BioGRID) [PMID 33961781]; GPR45 (BioGRID) [PMID 33961781]; HSCB (IntAct/BioGRID) [PMID 28380382]; HSD17B11 (BioGRID) [PMID 35271311]; HSD17B13 (IntAct/BioGRID) [PMID 32296183]; HSPA8 (BioGRID) [PMID 32687490]; ICAM2 (BioGRID) [PMID 33961781]; IL2RA (BioGRID) [PMID 33961781]; IPPK (BioGRID) [PMID 33961781]; ISG15 (IntAct) [PMID 26259872]; JAGN1 (IntAct/BioGRID) [PMID 32296183]; JTB (BioGRID) [PMID 33961781]; KRT80 (BioGRID) [PMID 33961781]; LMBR1L (BioGRID) [PMID 31073040]; LMNA (BioGRID) [PMID 24623722]; LPAR1 (IntAct/BioGRID) [PMID 26186194, 28514442, 33961781]; LPAR2 (BioGRID) [PMID 33961781]; LRRK2 (IntAct) [PMID 31046837]; MANSC1 (BioGRID) [PMID 33961781]; MAPT (IntAct) [PMID 35063084]; MFF (IntAct/BioGRID) [PMID 32296183]; MFSD14B (IntAct/BioGRID) [PMID 32296183]; MFSD4A (BioGRID) [PMID 33961781]; MTERF2 (IntAct/BioGRID) [PMID 32296183]; NEDD1 (BioGRID) [PMID 35271311].
SACM1L interacts with NTRK1 (BioGRID) [PMID 25921289]; ODF4 (IntAct/BioGRID) [PMID 32296183]; OSBP (BioGRID) [PMID 33156328, 35271311]; OSBPL9 (BioGRID) [PMID 35271311]; OTULINL (BioGRID) [PMID 31056421]; P2RY1 (BioGRID) [PMID 33961781]; P2RY12 (IntAct/BioGRID) [PMID 26186194, 28514442, 33961781]; P2RY2 (BioGRID) [PMID 33961781]; P2RY6 (IntAct/BioGRID) [PMID 30833792]; P2RY8 (BioGRID) [PMID 33961781]; PACC1 (BioGRID) [PMID 33961781]; PARP1 (BioGRID) [PMID 35013556]; PBXIP1 (BioGRID) [PMID 33961781]; PIGH (BioGRID) [PMID 33961781]; PLEKHA4 (BioGRID) [PMID 31091453]; PRKCA (IntAct/BioGRID) [PMID 21988832]; PRKN (BioGRID) [PMID 35256949, 35509820]; RNF185 (BioGRID) [PMID 32614325]; RNF19B (IntAct/BioGRID) [PMID 32296183]; RNF4 (BioGRID) [PMID 29180619]; RTN3 (IntAct/BioGRID) [PMID 32296183]; S1PR1 (BioGRID) [PMID 33961781]; SCAP (BioGRID) [PMID 33156328]; SCFD1 (BioGRID) [PMID 35271311]; SCN3B (IntAct/BioGRID) [PMID 32296183].
SACM1L interacts with SLC10A1 (IntAct/BioGRID) [PMID 32296183]; SLC10A6 (IntAct/BioGRID) [PMID 32296183]; SLC15A3 (IntAct/BioGRID) [PMID 30833792]; SLC16A11 (IntAct) [PMID 28666119]; SLC22A9 (IntAct/BioGRID) [PMID 28514442, 33961781]; SLC35A5 (IntAct/BioGRID) [PMID 32296183]; SLC35C2 (IntAct/BioGRID) [PMID 32296183]; SLC7A1 (IntAct/BioGRID) [PMID 32296183]; SMIM5 (BioGRID) [PMID 33961781]; SPINT2 (BioGRID) [PMID 26186194, 33961781]; SREBF1 (BioGRID) [PMID 33156328]; SREBF2 (BioGRID) [PMID 33156328]; STAU1 (BioGRID) [PMID 30948266]; TAX1BP1 (BioGRID) [PMID 33545068]; TES (BioGRID) [PMID 28378594]; TGOLN2 (BioGRID) [PMID 35696571]; TM9SF3 (BioGRID) [PMID 35271311]; TM9SF4 (IntAct/BioGRID) [PMID 26496610, 35271311]; TMEM115 (BioGRID) [PMID 35271311]; TMEM167B (IntAct/BioGRID) [PMID 32296183]; TMEM9 (BioGRID) [PMID 33961781]; TMX2 (IntAct/BioGRID) [PMID 32296183]; TP53 (BioGRID) [PMID 32807901]; TRIM25 (BioGRID) [PMID 29117863]; TRIM28 (BioGRID) [PMID 29955894].
SACM1L interacts with TRIM67 (BioGRID) [PMID 36215168]; TRPV2 (IntAct) [PMID 29719613]; UFD1 (BioGRID) [PMID 35271311]; UNC93B1 (IntAct/BioGRID) [PMID 30833792]; VAPA (BioGRID) [PMID 33156328, 35271311]; VAPB (BioGRID) [PMID 33156328, 35271311]; VEZT (BioGRID) [PMID 32296183]; VIPR1 (BioGRID) [PMID 33961781]; VIRMA (BioGRID) [PMID 29507755]; VSIG4 (BioGRID) [PMID 33961781]; ZFYVE27 (IntAct/BioGRID) [PMID 32296183]; ZRANB1 (BioGRID) [PMID 35944360].